Organism: Homo sapiens
Source: INOH, ConsensusPathDB

Genes (23):
- IRAK4 (interleukin 1 receptor associated kinase 4)
- IRAK1 (interleukin 1 receptor associated kinase 1)
- MAPK13 (mitogen-activated protein kinase 13)
- MYD88 (MYD88 innate immune signal transduction adaptor)
- CD14 (CD14 molecule)
- ECSIT (ECSIT signaling integrator)
- LBP (lipopolysaccharide binding protein)
- MAPK11 (mitogen-activated protein kinase 11)
- MAP2K2 (mitogen-activated protein kinase kinase 2)
- MAP2K5 (mitogen-activated protein kinase kinase 5)
- TOLLIP (toll interacting protein)
- MAP2K3 (mitogen-activated protein kinase kinase 3)
- ATF2 (activating transcription factor 2)
- TLR4 (toll like receptor 4)
- LY96 (lymphocyte antigen 96)
- MAP2K1 (mitogen-activated protein kinase kinase 1)
- MAP3K1 (mitogen-activated protein kinase kinase kinase 1)
- TRAF6 (TNF receptor associated factor 6)
- MAPK12 (mitogen-activated protein kinase 12)
- MAP2K7 (mitogen-activated protein kinase kinase 7)
- MAP2K4 (mitogen-activated protein kinase kinase 4)
- MAPK14 (mitogen-activated protein kinase 14)
- MAP2K6 (mitogen-activated protein kinase kinase 6)

Pathway: TLR ECSIT MEKK1 p38
